Organism: Homo sapiens
Source: ChEA3 tissue library, prostate
Content: genes co-expressed with the factor in samples of this tissue

Co-expressed genes (300):
OR1L8 OR4C46 RP1-101K10.4 TRAV8-5 RP11-61K20.1 WI2-2334D6.1 AKR1B1P7 RAB11AP1 GUSBP8 ATP5PBP6 ZNF705B FTLP15 FTLP5 RP11-793I11.1 CETP CTD-2302E22.1 RP1-290F12.3 UBBP5 RP3-399J4.2 CARD16 RPS7P13 RP11-3K16.1 FABP5P10 RBMX2P5 HMGB1P29
RP11-454P7.1 RPL7P56 RP11-10D7.5 RP11-307L3.2 RP11-259P15.4 RPL17P2 RPL12P39 PSG9 AC013470.8 AP000281.1 AC004692.5 RPLP0P7 BDH2P1 PGDP1 TPT1P2 SLC25A6P2 RPL11P5 SLC25A6P4 MYL12AP1 RPL7AP64 ARF4P1 ARPC3P5 RP11-123J14.1 RP11-606P2.1 RP11-193E15.4
UBA52P3 CTD-2046J7.1 MMRN1 RP11-114F3.2 RP11-438P9.2 RPL35P9 RPL27AP8 RP11-3D23.1 RPS27AP1 RPL12P34 HNRNPA1P24 RP11-439I14.1 RPS26P54 RPL3P11 HSPA8P20 CTD-2587H24.1 EIF1P3 SLC25A5P2 RP13-258O15.1 RP11-173E2.1 RP11-166B14.1 MTND4LP1 UBE2D3P1 RP11-218F4.2 RP1-181J22.1
TUBBP9 IFITM9P AMD1P2 RPL23AP41 CTB-47B8.1 RP11-1099M24.8 RP11-73B8.1 IGSF23 RPL7P12 RP11-336N8.3 RP11-84H6.1 ERP29P1 RP11-316E14.2 RPL34P27 ICAM2 RP11-255I10.1 FDPSP5 PSMC1P9 RPL5P28 RP11-864G5.1 RPL15P21 RPL21P103 AC002069.5 RP11-407P2.1 RPL35AP21
EIF3LP1 RP11-335F8.2 RP11-467I20.3 RPS26P11 AC068522.4 FTLP2 ATP5MC2P4 RPL21P67 RPL31P63 SPATA3 HTR1B HMGB1P13 BTF3P13 GAPDHP14 RP11-713C19.2 CTD-2228K2.2 HNRNPA1P23 RP11-1018J11.1 EIF4A1P9 RPL3P10 AC097711.1 ZNF705D RP11-941H19.2 YWHAZP2 MMP1
RPL23AP75 AC002310.17 RP11-346C16.4 GAPDHP31 TOMM20P4 RPL34P18 RPSAP7 HMGB1P26 RP11-30K9.1 RP4-792G4.3 EIF4A2P4 TCN2 AC012065.5 RP1-249H1.3 HNRNPA1P71 CLEC14A RPL5P25 NDUFB4P12 PRR29 RPL21P65 GS1-21A4.2 RPL7P49 RPL21P132 ADGRF5P2 AP000797.1
NPM1P32 RP1-228H13.1 ELOCP2 RP11-715J22.1 HMGB3P5 HNRNPA3P7 RPL15P2 RPL21P127 GS1-44D20.1 RPL36AP40 RPL3P5 SETP4 H3C9P RPL31P35 RPLP1P13 RPL7P59 EFEMP1 GAPDHP76 TM6SF1 RP11-435F17.1 RPL13AP23 RPS4XP20 ST13P19 RP11-696L21.2 RPL7P38
PPIAP15 RP11-325E14.2 RP11-686D22.7 EIF3LP2 RPL17P43 RPS15AP38 RP11-449L13.2 CCL15-CCL14 RPL12P35 RP11-248J23.5 LSM3P2 RPL10AP5 DNAJB5P1 RPL7P24 AP000357.4 RPL21P11 RPL21P2 RPS3AP49 RPL9P2 ECSCR RPL12P41 BTF3P10 RPL17P26 GAPDHP28 RPL5P6
RPL36AP21 ATP5F1AP3 GPATCH11P1 RPL7P13 RP11-123M21.2 RPL21P39 PROS2P RPL12P8 HMGB1P4 AC073072.7 LA16C-360H6.2 RPL35P1 CTD-2515H24.1 RP11-324H7.1 RP11-157F20.1 RP1-292B18.1 BCLAF1P2 RP11-9D8.1 HNRNPA1P56 RP11-680H20.1 AC013429.5 PTGES3P3 NPM1P31 RP11-745A24.2 CCDC197
ERVFRD-1 AC008694.2 RP11-209A2.1 RPL7P44 RPL14P3 DNAJA1P2 RPL21P4 AC098824.6 RP11-761B3.1 PHOX2A RPL9P18 RP5-1009N12.1 ANXA2P2 RPL7P33 AC111155.1 RP3-375P9.2 RPL21P111 AC079834.1 NOP56P1 AC010677.5 RP11-734J24.1 LRRC17 RPL19P21 RPL17P33 RPSAP63
RP11-83J16.3 HNRNPKP2 RPL7P47 RP1-159M24.1 NPM1P19 RP1-127B20.4 EIF4A2P3 RP11-129B9.1 RPL5P22 RPS4XP3 HNRNPA1P55 RP11-410L14.1 RP11-219G10.1 CDC27P3 CTA-351J1.1 EEF1A1P2 RPS15AP24 RP11-274E7.2 RPSAP74 RPL21P120 CTD-2267D19.4 MYCT1 AC006386.1 AC012005.1 RPS10P3
GAPDHP69 RPL5P32 RPSAP49 RPL5P35 RPS3P6 RSU1P1 EEF1B2P1 CTD-2161E19.1 AC016734.2 RP11-104G3.7 HNRNPA1P4 RPL7P58 RPL21P18 RP11-16F15.2 RP1-140J1.4 RP11-193H5.2 TPT1P6 EEF1A1P26 RPL35P4 RGS4 TMEM71 RPL21P10 RP11-564A8.4 RP11-392P7.1 RPL15P20

Transcription factor: ZNF705G (zinc finger protein 705G)
